Organism: Homo sapiens
Source: DoRothEA, low-confidence levels D and E
Confidence scale: A (highest, curated) to E (lowest, predicted from motifs or co-expression)

Confidence E, positive mode of regulation (897):
EXOSC8 GLB1L3 SYT17 TRMO TPRKB MMP26 UBE2E1 ABHD18 CFAP74 GOLGB1 FRMD8 ZBED5 ZBTB14 TMEM86B SMPDL3B ADCY3 C9orf152 NANOS3 PLEKHB1 PCYOX1L E2F8 AGBL2 CLEC4A STK38 PISD
ALAD METTL23 ETNK2 RAPGEFL1 ELAC1 PEAR1 HAUS6 PMFBP1 OARD1 CMC1 PARP3 PPWD1 ZNF606 VWC2 CSNK1G1 BBOF1 JPT2 CHAT GIPC2 PLK5 UGT2B4 THBS3 GTF2IRD2 TYSND1 CACNA2D4
ZNF251 LIPT1 ABHD10 DNAI2 ZNF789 SCNN1A AKNA STX18 TAS2R3 POP5 IQCC BHMT2 PEX16 MPPE1 ZNF335 RASSF2 METAP1D OR6C65 NIPA1 EHMT2 PMEL GLYCTK FASLG ANKMY1 WDR45
SLC35H1 PRPS1L1 IGFLR1 RUFY1 ACSL5 CHRNG CDK5RAP3 CHKB TGDS LHX6 PACRGL MGST1 PCBP1 GSTM3 OTUD7B RAB40AL FUT6 THOC1 STPG3 SMIM7 SRPK3 IMMP1L ZNF396 FANCM SLC25A41
ZMYM1 BIRC8 GPS1 SLC35A1 CCDC77 CYP4Z1 SLC11A1 ANXA2R APTX DUS2 STN1 RIPPLY2 SLX4IP MRTFB PUDP SLC37A4 ZNF311 FXR1 FMC1 LIMS1 DDTL GLMN TNNT3 ATG13 GPHRA
ABCA7 ZNF254 SNX31 TTC31 TMEM53 MFN1 PAAF1 CTRB2 ARHGAP12 GTF3C2 RFC1 AP4B1 ZBTB48 NAPSA TRAPPC2L MRM1 PIEZO2 FRS3 PROCA1 TNFRSF17 MORF4L1 FAM76A GOLGA2 CLEC9A INMT
CYB561D2 GUCY1A2 WBP2NL ZNF517 RAET1E ATP6AP1L PSME3IP1 DSN1 CNKSR3 GSG1 MLST8 PLA2G6 ZNF133 FBXO38 GNMT PIGW WDR74 CALCOCO1 HOXA3 NUDT13 ATRAID TTC39A ANGEL2 SLC35E3 TESPA1
ZXDC SYTL2 FSHB MAPK4 CCDC150 MCEE DALRD3 COX19 DMGDH KIF13A ZNF462 SORBS2 BRMS1 PITPNA VANGL1 HDDC3 ACAD8 VENTX ERMARD CSF2RA FAHD2A HNRNPH2 SLC35D1 GBP5 SLC66A3
SLX4 TIMMDC1 ANAPC4 BCL2L10 PASK SETDB2 FAM186A SIRT4 FBXO4 TMEM80 C1QTNF6 EXOG AP5Z1 AREL1 CDK2 WRAP73 RCCD1 RAD54B RELCH DDX27 IFNGR1 HMGN2 HENMT1 GTF2IRD2B UCKL1
PABPN1L ENOSF1 FUT5 SPMIP9 PPARA PGAP3 APP ZNF34 HEXD ZNF668 ACCS ZNF419 EEF1AKMT2 ALDH2 D2HGDH COQ6 TMEM170A GRAMD1C ZNF226 DUSP28 PPP1R37 KCNK7 VMA12 HSPBAP1 GLB1L
KCNIP4 PTCD1 LRRC23 PTP4A3 CEP43 NIT2 IPPK PCBD2 COQ4 OCIAD1 LRIG2 TRIP4 SLC25A45 KNTC1 NBEAL2 LRATD2 PTTG1IP GDPGP1 ARL16 GSTK1 LETMD1 GALR1 COQ8B MCM9 PBX4
PTX4 ARMCX5 TRAPPC12 ABCC1 SIN3B FPGT RETREG3 NLRC5 TMEM72 CLK2 LETM2 NAGPA SLC27A6 CTXN3 COL14A1 ZNF185 PPCS ZNF700 ORMDL1 VPS51 CCDC24 TARS2 CMTM5 TSLIG1 TTC34
ABITRAM GRK6 HP1BP3 MKS1 SUPT7L PHF7 PHKG2 CNTN5 SPINDOC CHSY3 ACOX3 POLI PNPLA7 SWI5 C10orf88 KRTAP10-3 MESP1 NCOA6 ZNF623 ZNF233 ORAI3 NSMCE4A NFS1 TMEM219 BKGD
WDR88 PARP15 CYP4F12 CDK15 GSTZ1 TCF3 RPL3L SFXN5 ZNF7 TRMU LMF2 TRAIP CARS2 VPS33B DCAF4 TMEM42 CCR4 WDR81 NFIC PRR22 FDXACB1 ZMYM6 MED6 TMEM168 ALG5
KCNV1 VIPAS39 COMMD3 WDR24 NUDT18 ING4 BBS4 GLE1 FCRL6 BEAN1 CTDSP1 THEM4 ATG10 SLC51A PLEKHG4 SGK3 TXNDC9 CORO1C DPY19L3 SIRT1 VPS33A SKIC8 EHMT1 TNRC6B SMUG1
PPP1R3E FAM162A SPG7 NXN BORCS5 COL13A1 TOP3A DNM2 NEK3 TCTA ZNF107 DUS4L APBB2 TMEM273 TSEN2 RFLNA TMPRSS3 EP400P1 PLPP6 PLEKHA7 HPS4 AACS GPHRB SAAL1 CENPS
CDHR2 PTPN18 RPS25 LRBA CLINT1 TRAPPC5 NEIL1 C6orf163 ANKIB1 JKAMP ABHD12B ZNF581 HEPACAM ADCK5 UBE2E3 MAGEA10 USP54 VPS39 ZNF19 CHFR ABCA5 NRG4 MITD1 NPEPL1 DRC9
ILRUN AAAS C16orf86 SH3YL1 CBR4 ASTE1 RINL ARMC7 DNA2 ADGRF5 ADGRD1 SRI CATSPERG ARHGAP27 ARHGAP30 METTL17 NAGLU PDSS1 ZNF44 TMEM62 IRAK4 GPATCH3 CEP128 ZNF526 SUGP1
UTP6 LACRT PARP2 TRMT2A YAE1 SCYL3 ZNF212 SHPK GFM1 OLAH GOLGA1 C1orf94 HARS2 AHRR B4GALT7 RPUSD2 TMEM234 AKR1B15 INPP5D RPN1 PICK1 EIF4ENIF1 EPHX2 KRIT1 SDHAF4
COA1 CEP15 SLC25A14 DNAAF5 PIGB DEDD2 C2orf92 PIGBOS1 NSL1 ZSCAN10 ELAC2 TNRC6A USF1 TMEM185A TMCO6 DYNC2LI1 UROS TMEM222 ZNF174 TARBP2 ANAPC5 GAB3 SAPCD1 RAB11FIP5 SGMS1
DHX8 DHX58 NEK8 NDE1 RFESD C5orf22 ZNF682 ARL14EP SARS2 LTA VRK3 LYPLAL1 LPCAT1 RPP30 DEFB1 PSG6 NOX5 CRIPAK SMARCC1 HAUS3 KIF22 MRFAP1 ZNF491 ADORA3 SEC14L1
PMS1 SPATA7 CNPY2 PSMF1 SLC10A2 PHF19 OR9G9 DNAH17 ARIH2OS NUMBL MCU PSTK DZANK1 EXOC1 SRCAP RFX2 CHI3L2 KIR2DL3 FANCL MIX23 CRYGS DAG1 ISY1 TMEM143 LMF1
TPK1 MBD3L2 RAB27A ZCCHC7 ZNF839 C5orf34 UBE3D CXCL16 TMEM105 LIMCH1 ITGAX ALG6 CIITA VSTM5 AXIN2 FAM204A TKFC ATXN7L1 WIPI2 CLCNKB FKBP15 STAU1 TMUB2 SIRT3 C10orf120
PTCRA TBC1D9B ZNF30 RBM45 C14orf93 SLC35B3 ACAD9 PMS2 ZNF774 C11orf71 MTRF1 HAUS1 DENND1B TRAPPC6A ARMCX4 VPS13D CELF4 DHRS12 ASPSCR1 ATE1 ANAPC2 SEPSECS SYCP3 PRMT7 ATP13A2
TMEM138 MED30 CHN2 CIAO3 TRIM39 MRRF POLL TOPORS CC2D1B ERMAP EXOSC1 WDR37 ADCK1 ZFYVE27 TXNRD3 SLC38A7 TCF7 PPOX WDR90 ZNF596 UPF3A RABGEF1 BIVM STK16 PUF60
COX18 RBM34 KIF4A DLG2 MTMR10 RHEBL1 ELMOD2 RECQL5 VWA3A TMEM175 TTC13 RWDD3 MCRS1 SIRT7 NFE2 ARMC12 ACBD6 KRT36 ZNF182 CLN3 PPP1R21 EHBP1 FSAF1 ADPGK CNOT6
SET IPCEF1 POLH PHAF1 ERCC5 SCNM1 GLT8D1 BCS1L CDK5RAP1 ZNF225 ADCY6 MTHFSD ZDHHC6 ALKBH3 TSPAN18 RMDN2 ZNF763 FOXRED1 ATOSB PRAG1 TAAR6 OR3A3 MKNK1 LRRC75A KLK15
PDCD6 HLA-DQA2 SWSAP1 ALDH8A1 PIDD1 SAA1 TMOD4 H2AP ZNF599 TBC1D14 BOLA1 LBHD1 TSPAN10 TM4SF18 FASTK BANF1 DECR1 RNF138 OR10A2 ABHD11 CCNH TRIM45 PSMB6 CYP2R1 RASSF8
GARIN1A OXLD1 ZNF540 OXER1 PABPC1L TMEM128 SLC4A5 ZNF684 SS18L1 UBR2 MCM7 KIF11 EIF1AD MTIF3 ACAD10 EPB41 STAC3 DMAP1 MAN1B1 ZNF587 TMEM161B OSMR GMPR2 STAT3 SH3RF2
SETD4 FUT1 AANAT TAFAZZIN ARG1 TEPSIN SLC75A1 COX15 TMEM60 BRAT1 RREB1 LTO1 ZKSCAN4 CEP162 LYRM9 PGAP2 SLC25A37 ANOS1 TIGD1 DNAH3 HNRNPA1L2 SPDYE3 POLM SEPTIN14 NUP43
ASXL2 FOXR2 SKP2 ADA2 TRPT1 TIMCC GLA TRIT1 RNF135 DOCK8 SLC25A35 PEX11G THYN1 ZNF688 SP4 TMEM201 KICS2 DENND10 ZFP69 TUBB3 MAPKAPK3 ZNF195 CCDC191 SNX15 TSC1
TATDN3 GLI4 CSMD2 ZNF837 GPATCH2 ANKFN1 RER1 CYSRT1 LHFPL5 GJD4 KCTD15 ZNF202 PFKFB3 NPRL3 RAD51D HMGN3 MOV10L1 RAB4B LMLN H4C1 R3HCC1L SPHK2 ERICH4 KCNG4 CYP1A2
CHMP4A NDUFA7 ELMOD3 ASAH2B XPA SHF PPIL3 QPRT TEX264 ZKSCAN7 AGXT DERL2 BORCS8 ZSCAN26 ZMYND15 ZNF707 GTPBP3 ZSCAN5A COMMD4 CDH2 B3GALT4 TRIP10 ACTR5 SPACA9 TP73
COA5 HINT2 C8orf44 FBXL9P BATF2 TRAPPC4 KRI1 CENATAC YJU2B NMRAL1 RHBDD3 SIRT5 TRIM41 DCAF15 SCIMP FYN TOMM5 ZNF706 ZSCAN32 POC5 TFDP3 MTMR14 CD8A RNF170 TUT1
FAT3 PLAA LPXN TTLL3 EDRF1 RBM5 TADA2A VPS52 CLPP KHDRBS2 LLGL2 HMGCS2 EIF2B1 TIMM44 ZNF224 CEP164 AGK CA8 ANKRD13A LGALS2 ZNF85 HYAL1 PJVK CLBA1 SIGLEC11
DECR2 CCL28 LYVE1 OSGEP EXOSC9 RABEPK GDF9 CRLF1 FAAP24 RARS2 AP4M1 SEC22A TRAPPC13 CCDC180 AMDHD2 MGME1 CCER2 UBXN11 ODAD3 SPATA9 DEF6 C1orf159

Transcription factor: ZNF18 (zinc finger protein 18)
